taurine:sodium symporter activity
Bos taurus, Gene Ontology annotations

Enables the transfer of a solute or solutes from one side of a membrane to the other according to the reaction: taurine(out) + Na+(out) = taurine(in) + Na+(in).

Identifier: GO:0005369
Parent terms: is a organic acid:sodium symporter activity; is a taurine transmembrane transporter activity
Aspect: molecular function
Evidence codes: IBA biological aspect of ancestor; IDA direct assay; IEA electronic annotation

Genes annotated directly (2):
- SLC6A11 (solute carrier family 6 member 11): enables, IEA
- SLC6A6 (solute carrier family 6 member 6): enables, IDA PMID:11118543; IEA; IBA
